Transcription factor: FOXM1 (forkhead box M1)
Species: Homo sapiens
Database: ChEA3 tissue library, all tissues
Content: genes co-expressed with the factor in samples of this tissue

Co-expressed genes (300):
KIFC1, LMNB2, INCENP, NCAPD2, MYBL2, KHSRP, TPX2, SSRP1, PTBP1, E2F1, ESPL1, HDGF, EIF4G1, NCAPG2, HNRNPUL1, PRC1, TRIM28, IQGAP3, NACC1, LRRC59, MKI67, EIF3B, LMNB1, ARHGAP11A, UBE2S,
GANAB, MCM4, ILF3, CDC20, PLK1, PKMYT1, U2AF2, CDCA5, HNRNPL, RECQL4, CAD, PRRC2A, PKM, NSD2, VARS1, KIF20A, H2AX, TCF19, HCFC1, MCM2, CEP55, SMPD4, ANLN, SPAG5, IRAK1,
PRPF19, RCC1, CCNF, RANGAP1, RACGAP1, KIF2C, NUP188, PRPF8, CARM1, SF3B3, KPNB1, AHCY, ZBTB12, POLE, GCN1, STIP1, RCC2, NUP205, SLC25A10, CDT1, ICMT, WDR5, MYBBP1A, TFDP1, ALYREF,
MAZ, EIF5A, LARP1, POLD1, TONSL, MCM7, NCAPD3, PPM1G, SPINDOC, CCNA2, TUBB, ATAD3A, SAPCD2, KIF23, ATAD2, YBX1, FANCI, HNRNPAB, LONP1, TACC3, PPP1R14B, RFWD3, CDK2, TK1, DHX37,
NT5DC2, TCF3, PES1, IPO4, FKBP4, SMC4, CKAP5, KIF4A, SMARCD1, SENP3, RAVER1, SLC4A2, SHCBP1, FUS, RRM2, ANKRD52, NOC2L, PRKDC, SRRT, KIF22, MCM3, NONO, CHERP, HASPIN, WDR62,
PHF19, BUB1B, RAD23B, SLC1A5, CLUH, SNRNP200, ARHGDIA, TCOF1, CCT3, GATAD2A, USP5, ECT2, ACTN4, KIF11, PSMD2, RNF40, NCAPH, JPT2, IPO7, TICRR, SETD1A, CHTF18, FEN1, SACK1D, TSSK5P,
TRAF7, SHMT2, TUBB4B, SMC1A, POM121, CDC25A, DDX11, ATXN2L, CHAF1A, TOMM40, TMPO, TOP2A, SLC7A1, TYMS, MTHFD1, PA2G4, THOP1, PTPA, TROAP, GAPDH, GTSE1, PSMD3, NSUN2, PYCR1, TRAP1,
TKT, TRIP13, HNRNPA3, CCT7, NELFB, EEF2, PARP1, TAF15, LRFN4, PAQR4, CCT5, PRKCSH, DAZAP1, CIT, SYDE1, ENTR1, DHFR, INTS1, HMGA1, NCAPG, PGAM5, TUBA1B, DUS1L, MDC1, AKT1S1,
BAG6, DAG1, SMG5, MTA2, ERF, AURKB, CNOT1, EIF3C, DEPDC1, RAD54L, FANCG, FBXL19, CDCA8, XPOT, MELK, CSE1L, SCAF1, TIMELESS, HJURP, CBX2, IPO5, PFAS, UBA1, DDX54, TAF6,
PAICS, NOP2, MCM5, CDC6, LIG1, SLC7A5, NUP153, NPLOC4, CNOT3, PIP5K1A, MYO19, TTLL12, SLC39A7, PDAP1, XPO1, SCRIB, B4GALT2, CENPA, HUWE1, TEAD4, NME2, CHD4, SERBP1, EIF4H, BIRC5,
PPP5C, PRMT1, DHX9, SZRD1, UBTF, PTMS, TRRAP, CCDC86, CCAR2, CENPB, BUB1, RPL8, TOPBP1, FZR1, HDLBP, MBD3, SAE1, RRM1, POFUT1, BLTP2, UBQLN4, PPIA, GEMIN4, PKN3, STRN4,
SNRPB, CALR, CDC25B, ACLY, NEMP1, XPO5, SF3B4, AP3D1, IMPDH2, CCT6A, SEC61A1, GTF3C1, NOLC1, CSNK1D, HSPD1, PABPC4, PGAM1, CDK16, SF3A2, SNRPA, AKT1, HIRA, MTA1, BSG, DDB1
